Organism: Homo sapiens
Source: DSigDB
Evidence: ChEMBL activity

Targets (3):
- ABCC1 (ATP binding cassette subfamily C member 1 (ABCC1 blood group))
- ABCC2 (ATP binding cassette subfamily C member 2)
- ABCC3 (ATP binding cassette subfamily C member 3)

Compound: lamivudine
